Cell type: Collecting Duct Principal Cell, Kidney
Species: Mus musculus
Database: CellMarker 2.0
Papers: Representation and relative abundance of cell-type selective markers in whole-kidney RNA-Seq data. Kidney international 2019 (PMID 30826016) | Single-Cell Profiling of AKI in a Murine Model Reveals Novel Transcriptional Signatures, Profibrotic Phenotype, and Epithelial-to-Stromal Crosstalk. Journal of the American Society of Nephrology : JASN 2020 (PMID 33115917)
Tissue: Kidney
Condition: normal

Marker genes (13):
- Acer2 (alkaline ceramidase 2): experiment (PMID 30826016)
- Aqp2 (aquaporin 2): experiment (PMID 33115917)
- Aqp3 (aquaporin 3): experiment (PMID 30826016)
- Aqp4 (aquaporin 4): experiment (PMID 30826016)
- Avpr2 (arginine vasopressin receptor 2): experiment (PMID 30826016)
- Fxyd4 (FXYD domain-containing ion transport regulator 4): experiment (PMID 30826016)
- Fzd1 (frizzled class receptor 1): experiment (PMID 30826016)
- Gata3 (GATA binding protein 3): experiment (PMID 30826016)
- Lgals3 (lectin, galactose binding, soluble 3): experiment (PMID 30826016)
- Ptges (prostaglandin E synthase): experiment (PMID 30826016)
- Stc1 (stanniocalcin 1): experiment (PMID 30826016)
- Tmem45b (transmembrane protein 45b): experiment (PMID 30826016)
- Tspan1 (tetraspanin 1): experiment (PMID 30826016)
